Transcription factor: ZNF197 (zinc finger protein 197)
Species: Homo sapiens
Database: ChEA3 tissue library, endocrine glands
Content: genes co-expressed with the factor in samples of this tissue

Co-expressed genes (300):
ACKR4, CSMD2, CTD-2265D6.2, SOAT2, VILL, RP11-337A23.5, AC072061.2, FAM220BP, RP11-476M19.1, RPL23AP80, LRRC55, KCTD9P1, SLC39A5, AC092642.1, KB-1562D12.3, RP11-323I15.3, SPRR2A, RP11-671E7.1, RPL38P4, OR13G1, RAC1P3, RP11-460G11.2, PGBD4P8, RP11-61G24.1, ATP5MGP5,
DYNLL1P6, PTP4A1P4, HSPE1P1, NDUFAF4P3, TRAF6P1, RPL17P1, RP11-244N20.7, RP11-126O22.10, PCMTD1P1, HIGD1C, BARHL1, MT2P1, NDUFB9P2, RBMS1P1, RP11-107C16.2, OR5AK1P, EDDM3B, RPL23AP6, GAGE13, HMGB1P44, RP11-259P6.3, CTD-2347I17.1, SINHCAFP2, RP11-534L6.3, SUB1P3,
RP11-241F15.7, GAGE2A, AC254788.1, RP11-269C4.1, MT1HL1, GOLGA6L11P, CTC-260E6.9, GAGE12F, GAGE12G, RP3-509I19.1, RPS2P44, PHACTR2P1, EFHB, GAGE2E, AC105399.2, RPF2P1, KRTAP3-1, CPA2, RP11-768G7.1, RP11-256G5.1, CTD-2022H16.3, RP11-216N21.2, PTGR2, RPL11P5, SAMD7,
RP11-53I6.1, RPL23AP8, RPS15AP38, SPRR2D, CTD-2014N11.1, PGAM3P, LHX5, RP11-618N24.1, RPL31P63, RP11-283C24.2, ARHGAP42P4, ARPC3P2, FAM220CP, MARCHF11, SPRR2F, DPPA5, LGALS7, RP11-23F23.3, MT1H, MT1B, RP11-299L17.1, ZNF557, CELA3B, RPL17P43, RP11-507K13.6,
RP11-157L10.1, CTD-2528L19.4, RPL23AP17, RP11-764I5.1, SLC25A3P1, EIF3KP1, YWHAEP7, RP3-415N12.1, SLC35G5, ACRV1, ZNF765, RP3-467N11.2, PPIAP3, DNAJB1P1, RP11-296O14.1, RP11-448G4.2, GDF5, AC104978.1, HSPE1P9, HSPE1P18, RPL31P33, RPL7P39, RP11-297B17.2, UBA52P5, TSLIG1,
INHBE, AP000361.2, NDUFB10P1, SNRPCP20, NAT2, HSPA8P16, RPL32P28, TRIAP1, ARID2, CH17-13I23.3, PPIAP32, RPL18AP8, RPL23AP91, RP11-163G10.2, DBIL5P2, PRTN3, RP11-466F5.3, AOX2P, RPS2P48, NAP1L4P3, CRHR1, COX7A2P2, RANP5, CTC-278L1.1, HAT1,
SCGB2A1, CTNNA3, ATP5MGP2, AP000797.2, RP11-2J18.1, RP11-480N24.4, ATP5MC1P7, AC009517.2, MAST1, NDUFB6, RP11-259F16.3, DHX9P1, RAB38, RPS6P22, NKX1-2, FYB2, RP11-819M15.2, CCL16, AC005682.6, CSNK1A1P1, RAET1K, CH17-270A2.2, CYP2D7, UQCRBP1, GKAP1,
RMND1, POU5F1B, RP11-112N23.1, OR2J3, RP11-448N11.2, ECT2L, RP11-445N18.3, CTD-2245F17.3, RP11-177A2.5, COX4I1P1, FAM186A, ZNF596, CES4A, LDHC, UBBP2, RPS10P16, ABCG5, RP11-416L21.1, ZNF826P, CXXC1P1, RP11-260N14.1, ZDHHC15, ZNF962P, DNAAF10, EEF1A1P33,
TANGO6, CALM2P3, RP11-399N22.3, AC079922.2, RPL26P37, EMBP1, RP11-241F15.1, UNC13C, RPS8P3, TCF23, CTA-253N17.1, HBE1, FAM86C2P, IFT80, RP11-369K16.1, RP11-1029M24.1, RPS27P27, RP1-34B20.4, BRPF1, CHST9, FMO4, RP5-961K14.2, RAC1P5, ZBTB8OSP2, RP3-406A7.3,
RP11-436H11.1, SLC52A1, RP11-157F20.1, CTC-281F24.2, RP11-350G24.2, AC007365.4, PSMC1P9, NACA2, RPS15AP40, RP5-1120P11.4, STON1-GTF2A1L, NAP1L1P3, MTCYBP19, GOLM2P1, RPS20P14, GRIK1, RAD51D, RP11-520P18.1, LILRB3, GSTCD, PPP1R14BP3, RPL23AP32, RPL12P28, CFAP92, AC018738.2,
RPS15AP16, RP4-701O16.5, CRIPT, ALDOAP1, RP11-40H20.5, RPL7P58, EXOC3L1, FAHD2CP, RPL7AP58, MROH7-TTC4, RPS27L, ITK, ZNF615, RPL5P27, MDS2, RPS15AP11, TPSG1, RP11-545E8.1, POF1B, MIR9-1HG, RP11-631M6.2, RP11-692N5.2, AMPH, KLRC1, NANOG,
AC004692.5, RP11-60C6.5, GAGE1, GAPDHP66, RPL31P49, RPS26P54, AL354822.1, KRTAP9-6, TTLL5, CTD-2013N17.1, RPL35AP21, AL137860.1, CARD8, GAPDHP29, RP11-201K10.3, NBPF2P, LY9, HHLA2, RSKR, RP11-1305N21.3, MTND4P13, PRRT1, SH2D6, C5AR2, RPS10P27
